Gene list: urethra
Species: Homo sapiens
Database: Harmonizome dataset GeneRIF Biological Term Annotations
Description: The tube through which urine leaves the body. It empties urine from the bladder. (BRENDA Tissue and Enzyme Source Ontology, BTO_0001426)
Set type: biological term
Association: gene-biological term associations from literature-supported statements describing functions of genes
Measurement: association by literature curation

Genes (7):
- ADRA1A (adrenoceptor alpha 1A)
- ADRA1B (adrenoceptor alpha 1B)
- CYP17A1 (cytochrome P450 family 17 subfamily A member 1)
- FBN1 (fibrillin 1)
- GATA3 (GATA binding protein 3)
- HNF1B (HNF1 homeobox B)
- SRD5A2 (steroid 5 alpha-reductase 2)
